DREB2 binding targets
Arabidopsis thaliana, Plant Cistrome DAP-seq (O'Malley et al. 2016)

Family: AP2EREBP
GEO sample: GSM1925079
Assay: DAP-seq on PCR-amplified, unmethylated leaf genomic DNA
Peaks: 982
Target rule: peak summit from 1,000 bp upstream to 200 bp downstream of the gene start

Genes with a peak near their start (304):
AT3G11591, MRLK, AT2G39560, AT5G53850, AT2G04190, PYL7, SRO3, AT1G19200, AT5G59840, NTMC2T5.1, AGP2, AT1G73320, PERK4, AT4G03610, AT3G06970, AT1G04670, AT5G66240, AT4G23820, AT5G27990, TBL25, AT3G41762, WRKY15, RPE, LTP2, emb2737,
SPA2, EMB2770, AT5G62200, AT2G19410, PORB, RLP55, AT1G71180, AT3G60730, AT4G26980, GATA11, AT5G20790, Cand6, RLP32, AT2G45780, PYM, EML3, FLS3, PDIL5-1, AT5G54830, MOD1, AT3G50925, GLC, GTB1, AT5G24340, AT1G11930,
HVA22C, TOR, AT1G11850, AT2G42170, AT4G12650, AT2G14070, PHYC, BRL2, 3BETAHSD/D1, AT3G45040, AT2G27630, AT3G09750, AT4G09649, AT1G50270, ERF10, AT1G52630, AT5G10120, AT1G51370, AT3G11590, AT2G39710, CHX6B, GLYI7, AT4G14225, RLK, HK5,
AT3G27680, AT4G33070, ADS2, AT2G37530, PGL34, PMM, AT4G15460, MED22B, UBL5, AT2G36570, AT1G29470, AT1G77655, AT5G50930, AT3G29240, AT2G10920, ATXR6, ATH9, AT1G51410, EXLA1, AT2G14520, AT2G25130, AT1G62490, TRX z, NDF5, MEK1,
TROL, NAC3, Tic20-I, GlcNAc1pUT1, KRP2, PnsB3, AT2G01720, AT5G62730, AT4G38410, AT1G04945, AT2G37810, PDIL1-5, AT4G18501, AT4G22360, AT3G06980, AT5G06810, AT1G44125, AT2G36320, AT5G22180, Z-ISO, WRKY58, AT5G34829, MC4, AT5G13030, AGD5,
GCH, AT2G34585, AT1G23610, AT5G03100, BSK7, AT1G78280, AT2G46520, AT2G01010, AT5G03030, AT2G38090, AT2G34910, AT3G06142, AT5G62660, AT5G35680, XIB, AT4G38401, AT4G38260, AT1G55365, CNGC10, AT1G25400, CLPC1, AT5G10340, AT1G55040, AT4G23840, AT1G78040,
AT5G17460, AT1G04930, ACA4, FBP7, TRZ1, ABCG5, AT1G73750, AT3G46570, RBL3, UGT85A4, AT2G25370, AT5G10130, EMB976, HSP81-2, AT3G14220, AT2G08986, PGIP1, CI51, UPL2, AT4G34300, AT5G39940, AT5G22090, ATMAP4K ALPHA1, SEC15A, AT1G79190,
RCAR1, AT1G01350, WIP3, AT5G02615, ROF1, LHCB2.3, WRKY46, AT2G37520, AT2G37820, AT1G03620, AT2G16586, AT4G09560, HAP6, AT2G42270, LUL4, UGT88A1, AT3G57890, AT1G78530, QUA1, AT3G16680, AT3G43480, HSFA3, GTE7, AT5G46600, EXPA9,
TAR1, AT4G27852, AT3G45965, emb1644, AT1G26100, GSTU6, AT1G66760, GH9B8, AT5G13200, AT2G03490, ABCG12, EXLA2, TRM19, CYP705A8, AT4G22380, AT2G40400, AT4G13130, AT3G45050, AT5G10110, AT4G29000, AT2G42560, PUP15, SOS2, AT1G02270, ABCE2,
BUBR1, AT3G23460, GIP1, AT4G16980, PERK14, MIS12, CARAB-AK-LYS, ROPGEF11, AT4G10270, AT3G04650, NFU4, SGT1B, AT2G42320, AT5G27980, ARI8, AT2G10921, AT4G27020, PGL2, AT1G23390, CESA1, TRZ4, AT5G01740, MGP, AT3G18310, GALS1,
ENODL17, scpl26, CAT2, APC7, AT1G14680, AT1G74860, AT2G47440, Phox4, AT3G56790, ARAD2, AT2G22070, AT1G29041, PTAC2, GH9B7, AT5G60990, GILP, AT5G55430, AT4G16970, AT4G22350, AT4G18500, ACR7, OLEO4, AT1G02890, AT3G26130, AT4G31441,
ENO1, AT5G25960, AT2G01023, AT4G12240, MAF1, AT1G03810, CRF7, AT2G07687, FADA, AT4G31030, GOS12, AT1G11390, AT2G35790, AT1G36095, AT3G14870, AT5G18180, AT5G61412, EXL4, PP2-B6, AT4G21140, AT2G39100, AT5G08535, AT3G30460, TMT2, AT5G62130,
DABB1, UVI4, 4CL8, AT5G66840
